# BL5502 (HDAC6)

Organism: Homo sapiens
Source: Harmonizome dataset NURSA Protein Complexes
Set type: protein complex
Association: protein-protein complex associations by identification of protein in complex recovered using IP-MS
Measurement: protein complex by immuno-precipitation followed by mass spectrometry

Genes (294):
ACAP2, ACTB, ACTC1, ACTG1, ACTG2, ACTL6A, ACTR10, ACTR1A, ACTR1B, AHNAK, ANLN, ANXA1, ANXA2, ANXA7, AP2B1, API5, APOL2, ARFGAP2, ARHGAP1, ATG3, BAG6, BRAT1, BRD4, C4B, CACYBP,
CAND1, CAPG, CAPZA1, CAPZB, CCAR2, CCNB1, CCT2, CCT3, CCT4, CCT5, CCT7, CCT8, CEP170, CHD4, CHD8, CHERP, CKAP5, CLASP1, CLASP2, CLTC, CNOT1, COASY, COPA, COPB1, COPS3,
CSE1L, CTNNA1, CTNND1, CUL2, CUL4A, DCD, DCTN1, DCTN2, DCTN3, DCTN4, DCTN5, DCTN6, DDX17, DDX19A, DDX39A, DDX3Y, DDX46, DDX5, DIAPH1, DIDO1, DMAP1, DNAJA1, DNM2, DSP, DYNC1H1,
DYNLL2, EEF1A1, EEF1A2, EEF1G, EIF3F, EIF4A1, EIF4A2, EIF4A3, EIF4G1, ELF1, ELOC, ENO1, EPRS1, FAF1, FASN, FAT1, FGB, FHL2, FKBP15, FUBP1, GALNT8, GAPDH, GAPVD1, GATAD2A, GATAD2B,
GCN1, GTF2I, GTSE1, HCFC1, HDAC1, HDAC6, HDLBP, HEATR6, HELLS, HLTF, HNRNPF, HNRNPK, HNRNPU, HSP90AA1, HSP90AB1, HSP90B1, HSPA1B, HSPA1L, HSPA2, HSPA5, HSPA6, HSPA8, HSPB1, HSPD1, HUWE1,
IPO5, IPO7, IPO8, IPO9, IQGAP1, JPT2, JUP, KIF11, KIF23, KIF2C, KIF4A, KIF4B, KIFC1, KIFC3, KPNA1, KPNA2, KPNA6, KPNB1, LARS1, LDHA, LMNA, LRBA, MAD1L1, MAP2K1, MAP2K2,
MAP2K3, MAP6, MATR3, MBD3, MCRS1, MGA, MKI67, MLH1, MOB1A, MRI1, MSH2, MSH6, MTA2, MYH11, MYH9, MYO5B, NACA, NACC1, NDRG1, NELFA, NELFB, NELFCD, NIBAN2, NPM1, NUDC,
NUMA1, NUP93, PARP1, PARVA, PATL1, PCBP1, PCBP2, PCBP3, PDCD10, PDCD6IP, PDS5A, PEBP1, PHC3, PHGDH, PKD1L3, PKP1, PLIN3, POLR1A, POLR1B, PPIA, PPP1CC, PRDX1, PRDX6, PRPF8, PSME3,
PTBP1, PUF60, RACGAP1, RAD50, RANGAP1, RAVER1, RBBP4, RBBP7, RBM39, RFC1, RFC2, RFC3, RFC4, RFX5, RIF1, RPA1, RPA2, RPLP0, RPRD2, RPS27A, RPS6KA4, RUVBL1, RUVBL2, SAMHD1, SBNO1,
SEPTIN9, SF3B3, SFPQ, SH3GLB1, SKP1, SLC6A11, SMARCA4, SMARCC2, SMARCE1, SMC2, SMC3, SMC4, SND1, SNRNP200, SNX6, SOD1, STAT3, STIP1, SUMO2, SYMPK, TAGLN2, TANC1, TARDBP, TBC1D15, TCOF1,
TCP1, TJP1, TKT, TLN1, TNPO1, TNPO2, TOP2A, TPM3, TPR, TPX2, TRIM21, TRIM25, TRIM28, TRIP13, TRRAP, TTC21B, TUBA1B, TUBA1C, TUBA3E, TUBB, TUBB2A, TUBB4B, TUBB6, TUBB7P, U2AF1,
UBA1, UBA52, UBE2S, UBR5, UMPS, USO1, USP24, VIM, VPS50, WNK1, WRNIP1, XPO1, XRCC6, YRDC, YWHAB, YWHAQ, YWHAZ, ZC3HAV1L, ZSWIM5
